PMC8582123-13073 2021 996 MOESM3 ESM.xlsx-NFKB1-HIT NFKB1
Homo sapiens, Enrichr library Rummagene transcription factors

Study: PMC8582123
Set type: gene sets mined from supplementary tables of open-access papers
Resource: https://rummagene.com/

Genes (185):
ZBTB46, CUX2, ULBP1, CHST13, SP140L, CCDC102A, IKZF3, LY6E, SHFL, ANTXR2, CAV1, IER5L, CYP3A5, PPP1R14D, BST2, ETS1, PODXL, GJB4, TYMP, BIRC3, CAVIN3, KCNMB4, IRF9, CSF2, RSAD2,
LGALS9C, PLAC8, BCL3, NFKB2, MMP7, ZC3HAV1, CX3CL1, ITGAM, PARP10, STAT2, PYCARD, IFI27, CXCL16, TNFAIP3, FSIP1, PARP12, OASL, IL7R, LAMC2, TNF, PRAP1, IFITM2, DSE, TNFSF13B, STEAP1,
C4BPA, FGD6, GBP2, EPSTI1, CXCL11, MGAT3, HELZ2, GBP3, ZG16B, PSMB9, LGALS9B, SERPINA1, AXL, MX2, NOS3, CTSE, ISG20, MX1, IFITM3, ATP2B4, SLFN5, OAS1, ULBP2, OAS2, IL23A,
ST3GAL1, COL9A2, ST3GAL5, SGPP2, XAF1, CD52, CORO1A, WNT4, CD74, NCF2, PML, IFIT1B, TRIM29, CXCL1, ACOX2, SLC15A3, STEAP1B, STAT1, DDX60, IFI27L1, PLEKHA4, ANKRD22, UPK3B, IL4I1, GALNT10,
ZSWIM4, IFI44, PLAU, MAMDC2, IFIT1, ULBP3, VCAM1, CD83, CYP24A1, NEURL3, LGALS9, SP140, CMTM3, PARP14, ANXA6, UBD, LOXL4, IL1R2, UBE2L6, STAP2, RELB, CFB, PHLDA3, EIF2AK2, USP18,
SP100, CXCL2, IRF7, RASGRP3, GJB3, OBSCN, ARAP3, USP41P, AP1S2, ARHGAP31, S100A3, ADAM8, NAV2, SH3RF2, ARL14, LAMP3, EMP3, TMEM140, IFITM1, IFI44L, ISG15, LACTB, IFI35, IFIT3, NFKBIA,
PHF11, TRIM21, PAOX, PLSCR1, GBP1, SEPTIN4, ERAP1, SP110, RAC2, ICAM2, CXCL10, IFI27L2, DHX58, CYP3A43, PHLDB2, CCL20, LTB, PRDM8, IFIT2, CTHRC1, CALML5, CCL5, PARP9, WNT10A, TAP1,
SH2B3, CKAP4, SLC26A4, SNCG, CXCL3, WFDC2, PSMB8, RIGI, ITGAV, SMAD3
